Organism: Saccharomyces cerevisiae S288C
Source: Alliance of Genome Resources disease annotations
Evidence codes: IEA electronic annotation

Associated genes (1):
- IRC5 (putative ATPase): implicated via orthology, IEA based on HELLS (Hsa)

Disease: immunodeficiency-centromeric instability-facial anomalies syndrome 4
An immunodeficiency-centromeric instability-facial anomalies syndrome characterized by autosomal recessive inheritance, recurrent infections in childhood and variable dysmorphic facial features that has material basis in homozygous or compound heterozygous mutation in the HELLS gene on chromosome 10q23.
Identifier: DOID:0090011
Synonyms: HELLS-RELATED CONDITION; ICF4; ICF syndrome 4
Parent terms: is a immunodeficiency-centromeric instability-facial anomalies syndrome
